BPNT1 (Homo sapiens): relations recorded in curated interaction databases

BPNT1 interacts with ABHD18 (IntAct/BioGRID) [PMID 28514442, 33961781]; ACAD10 (IntAct/BioGRID) [PMID 28514442, 33961781]; ACSF2 (IntAct/BioGRID) [PMID 28514442]; ACTR2 (BioGRID) [PMID 35271311]; ACY1 (BioGRID) [PMID 26344197]; AIMP2 (BioGRID) [PMID 35546148]; APOL2 (IntAct/BioGRID) [PMID 28514442, 33961781]; AUH (BioGRID) [PMID 28514442, 33961781]; BCKDK (BioGRID) [PMID 33961781]; CCNF (BioGRID) [PMID 36114006]; CCP110 (IntAct) [PMID 18694559]; CDC6 (IntAct/BioGRID) [PMID 28514442]; CDH2 (BioGRID) [PMID 35271311]; CFTR (IntAct) [PMID 36012204]; CHDH (IntAct/BioGRID) [PMID 28514442, 33961781]; CPS1 (IntAct/BioGRID) [PMID 28514442, 33961781]; CTSH (IntAct/BioGRID) [PMID 28514442]; CUL4A (BioGRID) [PMID 32235678]; DARS2 (BioGRID) [PMID 33961781]; DYNC2I1 (IntAct/BioGRID) [PMID 28514442, 33961781]; EGLN1 (BioGRID) [PMID 35831314]; FAHD1 (BioGRID) [PMID 26344197]; FDXR (IntAct/BioGRID) [PMID 28514442, 33961781]; FEM1B (IntAct/BioGRID) [PMID 28514442, 33961781]; GDPGP1 (BioGRID) [PMID 26344197].
BPNT1 interacts with GFM2 (IntAct/BioGRID) [PMID 28514442, 33961781]; GTPBP10 (IntAct/BioGRID) [PMID 28514442, 33961781]; GTPBP6 (BioGRID) [PMID 33961781]; HSPA1A (BioGRID) [PMID 32687490]; HSPA1B (BioGRID) [PMID 32687490]; HSPA7 (BioGRID) [PMID 32687490]; HSPA8 (IntAct/BioGRID) [PMID 28514442]; IDH3G (BioGRID) [PMID 33961781]; IKBKE (IntAct) [PMID 17353931]; INS (BioGRID) [PMID 32457219]; IQCB1 (IntAct/BioGRID) [PMID 21565611]; ITPA (BioGRID) [PMID 35831314]; LARP4 (BioGRID) [PMID 35271311]; LARS2 (IntAct/BioGRID) [PMID 28514442, 33961781]; LRCH2 (IntAct/BioGRID) [PMID 28514442]; LRRC40 (BioGRID) [PMID 35831314]; LRRC41 (BioGRID) [PMID 33961781]; LRRK2 (IntAct/BioGRID) [PMID 31046837]; LYN (BioGRID) [PMID 35271311]; MAP3K4 (BioGRID) [PMID 35271311]; MAPKAPK2 (BioGRID) [PMID 35831314]; MCM8 (IntAct/BioGRID) [PMID 28514442]; MEMO1 (BioGRID) [PMID 26344197]; MICU2 (IntAct/BioGRID) [PMID 28514442, 33961781]; MOCS1 (IntAct/BioGRID) [PMID 28514442, 33961781].
BPNT1 interacts with MTG1 (IntAct/BioGRID) [PMID 28514442]; MTG2 (IntAct/BioGRID) [PMID 28514442, 33961781]; MTIF2 (IntAct/BioGRID) [PMID 28514442, 33961781]; MTMR1 (BioGRID) [PMID 35271311]; MTO1 (IntAct/BioGRID) [PMID 28514442, 33961781]; MYO9A (IntAct/BioGRID) [PMID 28514442, 33961781]; MYO9B (IntAct/BioGRID) [PMID 28514442]; NARS2 (IntAct/BioGRID) [PMID 28514442]; NDUFAF7 (IntAct/BioGRID) [PMID 28514442]; NEDD1 (BioGRID) [PMID 35831314]; NFS1 (IntAct/BioGRID) [PMID 28514442]; NSUN4 (IntAct/BioGRID) [PMID 28514442, 33961781]; NUDT19 (IntAct/BioGRID) [PMID 28514442, 33961781]; OTUB1 (IntAct) [PMID 26752685]; PC (IntAct/BioGRID) [PMID 28514442, 33961781]; PCNP (BioGRID) [PMID 35271311]; PDF (IntAct/BioGRID) [PMID 28514442]; PDPR (IntAct/BioGRID) [PMID 28514442, 33961781]; POLG (IntAct/BioGRID) [PMID 28514442, 33961781]; POTEF (BioGRID) [PMID 33961781]; PPOX (IntAct/BioGRID) [PMID 28514442, 33961781]; PRKN (BioGRID) [PMID 35987950]; PRORP (IntAct/BioGRID) [PMID 28514442, 33961781]; PTPMT1 (IntAct/BioGRID) [PMID 28514442, 33961781]; RAB5IF (BioGRID) [PMID 35271311].
BPNT1 interacts with RBM14 (BioGRID) [PMID 35831314]; REXO5 (IntAct/BioGRID) [PMID 28514442, 33961781]; RNASEH2A (IntAct/BioGRID) [PMID 28514442, 33961781]; RSAD1 (IntAct/BioGRID) [PMID 28514442]; SARS2 (IntAct/BioGRID) [PMID 28514442]; SCP2 (HPRD) [PMID 10856712]; SDR39U1 (IntAct/BioGRID) [PMID 28514442, 33961781]; STAP2 (BioGRID) [PMID 35831314]; TANGO2 (BioGRID) [PMID 26344197]; TBC1D9B (IntAct/BioGRID) [PMID 28514442, 33961781]; TOP3A (IntAct/BioGRID) [PMID 28514442, 33961781]; TRADD (IntAct/BioGRID) [PMID 28514442, 33961781]; TRAF6 (IntAct) [PMID 17353931]; TRIM65 (BioGRID) [PMID 33961781]; TRIM67 (BioGRID) [PMID 36215168]; TUBA4A (IntAct/BioGRID) [PMID 28514442]; TUBB3 (IntAct/BioGRID) [PMID 28514442]; TXNRD2 (BioGRID) [PMID 33961781]; VARS2 (IntAct/BioGRID) [PMID 28514442, 33961781]; YTHDC1 (BioGRID) [PMID 34048709]; ZRANB1 (BioGRID) [PMID 35944360].